# APIGENIN

Organism: Homo sapiens
Source: Probes & Drugs

Targets (136):
- CCNB3 (cyclin B3): biochemical pActivity 5.4
- AR (androgen receptor): inhibitor; cellular pActivity 5.28
- TDP1 (tyrosyl-DNA phosphodiesterase 1): biochemical pActivity 5.4
- NKX2-5 (NK2 homeobox 5): cellular pActivity 4.62
- RORC (RAR related orphan receptor C): biochemical pActivity 4.85
- ADORA1 (adenosine A1 receptor): biochemical pActivity 5.52
- CCNB2 (cyclin B2): biochemical pActivity 5.4
- GABRB1 (gamma-aminobutyric acid type A receptor subunit beta1): biochemical pActivity 5.52
- CDK6 (cyclin dependent kinase 6): inhibitor; biochemical pActivity 5.77
- NPSR1 (neuropeptide S receptor 1): biochemical pActivity 4.6
- FLT3 (fms related receptor tyrosine kinase 3): biochemical pActivity 5.84
- CYP3A4 (cytochrome P450 family 3 subfamily A member 4): biochemical pActivity 5.5
- THPO (thrombopoietin): biochemical pActivity 6.3
- PKM (pyruvate kinase M1/2): biochemical pActivity 6.0
- GABRG1 (gamma-aminobutyric acid type A receptor subunit gamma1): biochemical pActivity 5.52
- IP6K2 (inositol hexakisphosphate kinase 2): biochemical pActivity 5.15
- CYP19A1 (cytochrome P450 family 19 subfamily A member 1): inhibitor; biochemical pActivity 5.73; cellular pActivity 5.96
- CA3 (carbonic anhydrase 3): biochemical pActivity 4.94
- CSNK2B (casein kinase 2 beta): biochemical pActivity 6.1
- GSK3A (glycogen synthase kinase 3 alpha): biochemical pActivity 5.85
- GABRA1 (gamma-aminobutyric acid type A receptor subunit alpha1): biochemical pActivity 5.52
- GABRB3 (gamma-aminobutyric acid type A receptor subunit beta3): biochemical pActivity 5.52
- PMP22 (peripheral myelin protein 22): biochemical pActivity 4.22
- TTR (transthyretin): binding agent; biochemical pActivity 6.6
- NFKB1 (nuclear factor kappa B subunit 1): biochemical pActivity 4.7
- SLC2A9 (solute carrier family 2 member 9): cellular pActivity 5.58
- PIM1 (Pim-1 proto-oncogene, serine/threonine kinase): biochemical pActivity 6.03
- FTO (FTO alpha-ketoglutarate dependent dioxygenase): biochemical pActivity 4.92
- HSD17B10 (hydroxysteroid 17-beta dehydrogenase 10): biochemical pActivity 5.45
- NFO: biochemical pActivity 5.25
- CYP1A2 (cytochrome P450 family 1 subfamily A member 2): biochemical pActivity 6.9
- HBB (hemoglobin subunit beta): biochemical pActivity 4.5
- SLCO2B1 (solute carrier organic anion transporter family member 2B1): cellular pActivity 4.74
- ESR2 (estrogen receptor 2): biochemical pActivity 4.85
- GSK3B (glycogen synthase kinase 3 beta): biochemical pActivity 5.85
- CSNK2A1 (casein kinase 2 alpha 1): inhibitor; biochemical pActivity 6.13
- GATA4 (GATA binding protein 4): cellular pActivity 4.62
- CA1 (carbonic anhydrase 1): biochemical pActivity 5.39
- GABRA4 (gamma-aminobutyric acid type A receptor subunit alpha4): biochemical pActivity 5.52
- SLC22A1 (solute carrier family 22 member 1): cellular pActivity 4.41
- IPMK (inositol polyphosphate multikinase): biochemical pActivity 4.54
- APP (amyloid beta precursor protein): biochemical pActivity 4.64
- AKR1B10 (aldo-keto reductase family 1 member B10): biochemical pActivity 5.18; cellular pActivity 5.18
- GABRB2 (gamma-aminobutyric acid type A receptor subunit beta2): biochemical pActivity 5.52
- CDK5R1 (cyclin dependent kinase 5 regulatory subunit 1): biochemical pActivity 5.8
- ALOX15 (arachidonate 15-lipoxygenase): biochemical pActivity 5.3
- MAPK10 (mitogen-activated protein kinase 10): biochemical pActivity 5.66
- ALDH1A1 (aldehyde dehydrogenase 1 family member A1): biochemical pActivity 5.0
- THRB (thyroid hormone receptor beta): biochemical pActivity 4.35
- MAPK1 (mitogen-activated protein kinase 1): biochemical pActivity 4.7
- PSMB5 (proteasome 20S subunit beta 5): cellular pActivity 5.88
- GABRD (gamma-aminobutyric acid type A receptor subunit delta): biochemical pActivity 5.52
- FBXO3 (F-box protein 3): biochemical pActivity 5.2
- GABRE (gamma-aminobutyric acid type A receptor subunit epsilon): biochemical pActivity 5.52
- ABCG2 (ATP binding cassette subfamily G member 2 (JR blood group)): cellular pActivity 5.23
- GUSB (glucuronidase beta): biochemical pActivity 5.55
- DAPK1 (death associated protein kinase 1): biochemical pActivity 4.51
- TNKS2 (tankyrase 2): biochemical pActivity 5.54
- PPARG (peroxisome proliferator activated receptor gamma): cellular pActivity 4.6
- HSD17B3 (hydroxysteroid 17-beta dehydrogenase 3): biochemical pActivity 4.73
- REP: biochemical pActivity 5.52
- HIF1A (hypoxia inducible factor 1 subunit alpha): biochemical pActivity 5.3
- GABRG2 (gamma-aminobutyric acid type A receptor subunit gamma2): biochemical pActivity 5.52
- AURKB (aurora kinase B): biochemical pActivity 5.4
- DPP3 (dipeptidyl peptidase 3): biochemical pActivity 4.27
- MUC1 (mucin 1, cell surface associated): biochemical pActivity 4.12
- SYK (spleen associated tyrosine kinase): biochemical pActivity 5.38; cellular pActivity 5.45
- HDAC6 (histone deacetylase 6): biochemical pActivity 5.99
- CA4 (carbonic anhydrase 4): biochemical pActivity 5.04
- CCNB1 (cyclin B1): biochemical pActivity 5.4
- GABRA5 (gamma-aminobutyric acid type A receptor subunit alpha5): biochemical pActivity 5.52
- CYP2C9 (cytochrome P450 family 2 subfamily C member 9): biochemical pActivity 4.5
- PHKA2 (phosphorylase kinase regulatory subunit alpha 2): biochemical pActivity 4.9
- CYP2D6 (cytochrome P450 family 2 subfamily D member 6 (gene/pseudogene)): biochemical pActivity 4.9
- IMPA1 (inositol monophosphatase 1): biochemical pActivity 5.4
- GNAI1 (G protein subunit alpha i1): biochemical pActivity 4.6
- ELANE (elastase, neutrophil expressed): biochemical pActivity 4.32
- PFMRK: biochemical pActivity 5.16
- TNKS (tankyrase): biochemical pActivity 5.5
- BCHE (butyrylcholinesterase): biochemical pActivity 4.43
- AKR1B1 (aldo-keto reductase family 1 member B): inhibitor; biochemical pActivity 4.92; cellular pActivity 4.92
- GABRA3 (gamma-aminobutyric acid type A receptor subunit alpha3): biochemical pActivity 5.52
- GABRQ (gamma-aminobutyric acid type A receptor subunit theta): biochemical pActivity 5.52
- CYP2C19 (cytochrome P450 family 2 subfamily C member 19): biochemical pActivity 5.1
- NOX4 (NADPH oxidase 4): cellular pActivity 5.95
- KDM4E (lysine demethylase 4E): biochemical pActivity 4.95
- CYP1B1 (cytochrome P450 family 1 subfamily B member 1): inhibitor; biochemical pActivity 7.19
- MAPK14 (mitogen-activated protein kinase 14): biochemical pActivity 4.84
- LYZ1: biochemical pActivity 4.75
- ESR1 (estrogen receptor 1): biochemical pActivity 4.85
- ABCB1 (ATP binding cassette subfamily B member 1): biochemical pActivity 5.0
- NLRP3 (NLR family pyrin domain containing 3): biochemical pActivity 5.0
- CDK1 (cyclin dependent kinase 1): biochemical pActivity 5.4
- CFTR (CF transmembrane conductance regulator): potentiator; biochemical pActivity 5.05; cellular pActivity 4.97
- MPO (myeloperoxidase): biochemical pActivity 5.42
- MYOC (myocilin): biochemical pActivity 4.38
- CSNK2A2 (casein kinase 2 alpha 2): biochemical pActivity 6.1
- GABRG3 (gamma-aminobutyric acid type A receptor subunit gamma3): biochemical pActivity 5.52
- LMNA (lamin A/C): biochemical pActivity 4.93
- GABRA2 (gamma-aminobutyric acid type A receptor subunit alpha2): biochemical pActivity 5.52
- DDL: biochemical pActivity 4.51
- MEN1 (menin 1): biochemical pActivity 4.65
- XDH (xanthine dehydrogenase): biochemical pActivity 6.16
- GABRA6 (gamma-aminobutyric acid type A receptor subunit alpha6): biochemical pActivity 5.52
- GABRP (gamma-aminobutyric acid type A receptor subunit pi): biochemical pActivity 5.52
- PARP1 (poly(ADP-ribose) polymerase 1): biochemical pActivity 4.0
- SMN1 (survival of motor neuron 1, telomeric): biochemical pActivity 4.62
- MAPT (microtubule associated protein tau): biochemical pActivity 4.9
- PTGS2 (prostaglandin-endoperoxide synthase 2): biochemical pActivity 5.1
- FABI: biochemical pActivity 4.3
- NEU1 (neuraminidase 1): biochemical pActivity 4.76
- CA2 (carbonic anhydrase 2): biochemical pActivity 5.57
- KMT2A (lysine methyltransferase 2A): biochemical pActivity 4.65
- TSHR (thyroid stimulating hormone receptor): biochemical pActivity 5.4
- RGS12 (regulator of G protein signaling 12): biochemical pActivity 4.6
- CSNK2A3 (casein kinase 2 alpha 3): biochemical pActivity 6.23
- HSD17B1 (hydroxysteroid 17-beta dehydrogenase 1): inhibitor; cellular pActivity 6.15
- HPGD (15-hydroxyprostaglandin dehydrogenase): biochemical pActivity 4.6
- LPO (lactoperoxidase): biochemical pActivity 4.75
- PTPN1 (protein tyrosine phosphatase non-receptor type 1): biochemical pActivity 4.0
- ADORA2A (adenosine A2a receptor): biochemical pActivity 5.12
- ABCC1 (ATP binding cassette subfamily C member 1 (ABCC1 blood group)): cellular pActivity 5.46
- POLH (DNA polymerase eta): biochemical pActivity 4.65
- CYP1A1 (cytochrome P450 family 1 subfamily A member 1): inhibitor; biochemical pActivity 6.41
- GMNN (geminin DNA replication inhibitor): biochemical pActivity 4.9
- FFP: biochemical pActivity 4.5
- MKNK2 (MAPK interacting serine/threonine kinase 2): biochemical pActivity 6.51
- APEX1 (apurinic/apyrimidinic endodeoxyribonuclease 1): biochemical pActivity 4.4
- ACHE (acetylcholinesterase (Yt blood group)): inhibitor; biochemical pActivity 7.92
- BACE1 (beta-secretase 1): biochemical pActivity 4.42
- MAOA (monoamine oxidase A): biochemical pActivity 5.81
- CDK5 (cyclin dependent kinase 5): biochemical pActivity 5.8
- SLC22A2 (solute carrier family 22 member 2): cellular pActivity 4.51
- DPP4 (dipeptidyl peptidase 4): biochemical pActivity 6.85
- MAOB (monoamine oxidase B): biochemical pActivity 4.89
- NPC1 (NPC intracellular cholesterol transporter 1): biochemical pActivity 5.24
